Transcription factor: ZNF66 (zinc finger protein 66)
Species: Homo sapiens
Database: ChEA3 tissue library, pancreas
Content: genes co-expressed with the factor in samples of this tissue

Co-expressed genes (300):
GCM1, EMX2, GPR85, CTD-2062F14.2, RPS3AP46, RP5-928E24.4, CTD-3233P19.8, RPL22P18, HMGN1P14, PPM1N, RP11-43P5.1, SLC25A48, GBP1P1, RP11-420K14.1, RP11-480O10.2, VN1R8P, CDY7P, MTHFD2P1, RP11-159K7.1, CTD-2299E8.1, DNAJB5P1, PPP1R12BP1, UBE2HP1, RP5-964H19.2, BRD7P1,
RP11-638L3.4, CTAGE12P, PRAMEF17, SEC63P2, OR7E55P, RPL7AP69, RP11-266E8.2, AC008686.1, GNAQP1, RP11-329N22.2, AK6P2, RP6-159A1.2, MTATP8P2, OR2H2, PSMC1P3, CELF5, RP11-104C4.6, RP11-534I8.1, AC025263.3, RP3-455H14.1, RP11-307L3.2, RP11-382J24.2, AC004386.4, RPS5P7, RP13-383K5.4,
EFR3B, RP11-93O17.2, LARP1BP1, ZNF736P11Y, FARSBP1, MSX1, KRTAP5-4, ZNF72BP, FGF8, RPGRIP1, RP11-548N1.1, RP11-531F16.3, AC091493.1, RP11-1217F2.22, AC090453.1, NDUFB4P2, RP11-703I16.3, RP11-350G24.2, OTUD4P1, RPS2P45, RP11-113I24.1, SCUBE1, CYCSP35, OR8B5P, RP11-66N5.2,
SLC35G3, HTATSF1P1, MARK2P8, OR7E148P, MYOG, DASS-23B5.1, CDC42SE1, UBE2NL, MTND4P13, OR7E21P, UBTFL9, CD3G, RP11-472B18.1, TSPY5P, CRB1, IMPDH1P6, CDKL1, LMO3, SDAD1P2, ERHP1, MTND1P14, VEZF1P1, ZNF284, RP11-628J14.1, ADRB1,
RP4-775C13.1, OR7E35P, IFNL3P1, RPS20P35, MTND2P40, PDGFA, KLLN, SULT1A1, LYPD4, CMB9-14B22.1, RP11-364M6.1, MTND5P21, RHD, ZNF92P2, RP11-309P22.1, SYCP3, RP3-341D10.1, RPL23AP19, SDHCP4, ABC7-42418200C9.1, RP11-503N18.5, TPT1P12, GRM3, RP11-532L16.1, NIFKP4,
RP1-292B18.1, WIF1, FUCA1P1, SHLD2P2, TBR1, CTD-2538A21.1, AC010733.5, AC073264.10, TPT1P11, RP11-342F17.2, RP11-883G10.1, HNRNPA1P47, PPP1R2B, NPM1P14, UBTFL11, FAM110D, MYADML, CCNDBP1, PCNX2, RP11-347H15.2, ALG14, PPIL6, RPL6P21, KXD1, RPS3AP5,
TUBB4BP7, DCUN1D3, ZNF723, CIBAR1P1, KB-1980E6.2, AC004938.5, RNASEH2B, TTC39C, FAM76A, BCDIN3D, AC017078.1, RP11-494M8.1, CT55, AC073055.2, DLX6, NT5C3AP1, ZNF688, RP11-354K4.1, RP5-994D16.11, RPL7P36, RP11-451G4.2, EYA1, YWHAQP7, TMEM239, NPM1P11,
AKAP17BP, DDX6P2, RP11-21G15.1, GDPGP1, ARIH1, RP11-473P24.2, HNRNPA1P28, GTF2IRD2P1, SHCBP1L, HMGB3P5, PGBD4, SERBP1P1, CCNL2P1, TEX56P, RP4-673D20.6, CNR2, RP11-792A8.3, SVIL2P, RHOXF2B, USF1, AICDA, OPRK1, ERBB4, MS4A10, SRGAP2B,
INTS6, CD47, MIR9-1HG, ENO4, EIF2S2P5, WNT3, SLC13A1, RP4-791C19.1, FGF18, SPMIP2, RPS6P21, RAD51AP1P1, RP11-163G10.2, RP11-608O8.2, ZNF285, MYO3B, CSF2RA, MARVELD2, RP11-474L11.5, SALL3, ZNF849P, CACNG2, ZNF733P, CNDP1, OFD1P17,
RP11-383G6.4, YWHAZP3, NAP1L1P2, SDC3, BAG4, ZNF519P3, PMS2P5, ST13P3, RP11-349N19.2, HNRNPA1P23, RP1-34L19.1, GSTA9P, KLHL34, SCRG1, RPL4P1, CFAP53, IL5RA, RP11-613H2.2, SERAC1, RP11-256K7.1, GAN, PGK1P2, PSG2, AC015688.3, TUBBP2,
HSP90AB3P, RP11-466F5.9, SLC60A2P1, RP11-129B9.1, RPL7AP64, STAR, AC013470.6, RP11-359H18.2, EEF1GP3, RP11-114M5.1, RPL7AP31, HS3ST3B1, SPATA6, ZNF680P1, LILRA5, RPL23AP48, ADNP, BNIP3P8, ELAVL3, TNIP3, RP11-694O4.1, MTND5P29, PPIAL4G, MS4A2, ZNF736P1Y,
RP11-112N23.1, NDUFAF4P2, CSRP3, RP11-39C10.1, BROX, RP11-362F19.2, USP44, RP11-123C21.2, TPM4P1, SENP2, RP11-462L8.2, KIAA1210, AC108039.1, RP11-179A10.2, RP11-516A11.1, FMR1, NKX3-1, ATP8A2P2, IBA57, EEF1A1P31, PRSS3P1, LRRC37A, GPATCH2, CDR1, SLC26A4
